Set: Late Fibrosis 5 Misharin Et Al. 2017
Species: Homo sapiens
Database: Enrichr library MAGNET 2023
Set type: genes differentially expressed in disease samples or models against controls
Resource: https://magnet-winterlab.herokuapp.com/

Genes (2113):
AAGAB, AAK1, AASDH, AATF, ABCB9, ABCC10, ABCF1, ABHD1, ABHD13, ABHD15, ABHD18, ABL1, ABL2, ABRAXAS1, ABRAXAS2, ACAP2, ACAP3, ACBD4, ACIN1, ACRBP, ACTR8, ACVR2A, ACVR2B, ADAMTS10, ADAR,
ADAT1, ADGRF5, ADGRV1, ADNP2, AEN, AFDN, AFF1, AFF4, AFG2A, AFTPH, AGAP3, AGGF1, AGO3, AGO4, AHCTF1, AHI1, AHNAK, AHRR, AHSA2P, AIM2, AKAP10, AKAP11, AKAP13, AKAP8, AKAP8L,
AKAP9, AKNA, ALG13, ALKBH3, ALKBH4, ALKBH5, ALKBH8, AMBRA1, AMER1, AMN1, AMPD3, ANGEL2, ANGPT2, ANKHD1, ANKIB1, ANKRD10, ANKRD11, ANKRD12, ANKRD13A, ANKRD16, ANKRD17, ANKRD26, ANKRD44, ANKRD49, ANKRD52,
ANKRD54, ANKRD61, ANKS1A, ANKS3, ANKZF1, AOC2, AP1AR, AP4B1, AP4E1, APC, APOC1, AREL1, ARFGEF1, ARFIP1, ARGLU1, ARHGAP11A, ARHGAP12, ARHGAP17, ARHGAP23, ARHGAP26, ARHGAP27, ARHGAP30, ARHGAP32, ARHGEF1, ARHGEF11,
ARHGEF15, ARHGEF18, ARID1A, ARID1B, ARID2, ARID3B, ARID4A, ARID4B, ARID5B, ARIH1, ARL13B, ARL8A, ARMC7, ARPC1B, ARRDC1, ARRDC2, ARRDC4, ASAP1, ASAP2, ASB6, ASB7, ASCC3, ASH1L, ASIC1, ASIC2,
ASTE1, ASXL1, ASXL2, ATF4, ATF7IP, ATG16L1, ATG2A, ATG2B, ATG3, ATG9A, ATL1, ATN1, ATP10D, ATP11A, ATP11B, ATP7A, ATP8B4, ATRN, ATRX, ATXN1L, ATXN2, ATXN2L, ATXN7, ATXN7L1, AXIN1,
B3GNT9, BACE1, BAG5, BAIAP2L1, BAP1, BAZ1B, BAZ2A, BAZ2B, BBX, BCL2L11, BCL7B, BCL9, BCL9L, BCLAF1, BCOR, BDP1, BECN1, BEND3, BFAR, BICD2, BICRA, BICRAL, BIRC2, BIRC6, BLZF1,
BMAL1, BMF, BMP6, BMPR2, BMS1, BMX, BOD1L1, BORCS5, BORCS6, BPTF, BRAF, BRD1, BRD2, BRD3, BRD4, BRD7, BRD8, BRD9, BRF1, BRMS1L, BRPF1, BRPF3, BRWD1, BRWD3, BSDC1,
BTAF1, BTBD10, BTBD7, BTBD9, BTG3, BUD13, C2CD5, CAB39, CABIN1, CACNA1A, CACNA1C, CACNB1, CACTIN, CADM2, CAMK2G, CAMKMT, CAMSAP1, CAMSAP2, CAMTA2, CAPN10, CARD9, CARF, CARS2, CASC3, CASK,
CASP8AP2, CAST, CASZ1, CATSPER2, CAVIN2, CBFA2T2, CBX7, CC2D1B, CCAR1, CCAR2, CCDC117, CCDC124, CCDC125, CCDC134, CCDC137, CCDC14, CCDC141, CCDC15, CCDC174, CCDC180, CCDC186, CCDC191, CCDC39, CCDC57, CCDC59,
CCDC61, CCDC77, CCDC82, CCDC88A, CCDC88C, CCDC9, CCDC93, CCL25, CCNJ, CCNL1, CCNL2, CCNT2, CCNYL1, CCP110, CCSER2, CD2BP2, CD33, CDADC1, CDAN1, CDC27, CDC42BPB, CDC42EP1, CDC5L, CDC73, CDH13,
CDK11B, CDK12, CDK13, CDK16, CDK2, CDK5RAP1, CDK7, CDK9, CDKAL1, CDKL4, CDKN2AIP, CDS2, CDYL, CDYL2, CELSR3, CEMIP2, CENPC, CEP104, CEP112, CEP120, CEP128, CEP131, CEP135, CEP152, CEP162,
CEP164, CEP170, CEP192, CEP250, CEP290, CEP295, CEP350, CEP43, CEP44, CEP63, CEP76, CEP83, CEP95, CERT1, CFAP20, CFAP45, CFAP97, CFLAR, CHCHD7, CHD1, CHD2, CHD3, CHD6, CHD7, CHD8,
CHD9, CHERP, CHKA, CHKB, CHMP4B, CHRNB2, CHTOP, CIART, CIC, CIRBP, CIRSR, CIZ1, CLASP1, CLASP2, CLASRP, CLDN5, CLEC2D, CLIP1, CLK2, CLK3, CLK4, CLOCK, CLPX, CMIP, CNOT1,
CNOT10, CNOT2, CNOT3, CNOT4, CNOT7, CNST, CNTNAP1, CNTRL, COG2, COG3, COG5, COL12A1, COL20A1, COL23A1, COX11, CPA6, CPAP, CPEB4, CPLANE2, CPSF4, CPSF6, CPSF7, CRACR2A, CRAMP1, CREBBP,
CREBL2, CREBRF, CRIP2, CRK, CRKL, CRNKL1, CROCC, CRTC2, CRTC3, CRY1, CRY2, CRYBG3, CSNK1D, CSNK1E, CSNK1G1, CSNK2A2, CSPP1, CSRNP2, CSTF1, CTBP1, CTCF, CTDP1, CTDSPL2, CUL1, CUL4A,
CUL5, CWC22, CWC25, CWC27, CWF19L2, CXADR, CXCR2, CYB561D1, CYB5D1, CYTH1, CYTH2, CYYR1, DAAM2, DAB2IP, DACH1, DACT3, DAPP1, DAZAP1, DBNDD1, DCAF10, DCAF5, DCAF6, DCLRE1A, DCLRE1B, DCLRE1C,
DCP1A, DCP1B, DCTN1, DCTN6, DDI2, DDIT3, DDX19B, DDX21, DDX23, DDX27, DDX42, DDX50, DDX51, DDX55, DEAF1, DEDD, DEDD2, DEF6, DEK, DENND1B, DENND4A, DENND5B, DEPDC5, DEPTOR, DGAT2,
DGCR8, DGKA, DGKI, DGKQ, DHRS11, DHX15, DHX16, DHX34, DHX36, DHX38, DHX57, DHX8, DHX9, DIAPH2, DICER1, DIDO1, DIP2B, DLC1, DLEC1, DLG1, DLGAP1, DMTF1, DMXL1, DNAAF5, DNAH17,
DNAI4, DNAJB12, DNAJB13, DNAJB14, DNAJB5, DNAJC1, DNAJC14, DNAJC17, DNAJC21, DNAJC28, DNHD1, DNM2, DNTTIP2, DOC2A, DOCK10, DOCK4, DOCK5, DOK3, DOP1A, DOT1L, DPEP3, DPP10, DPP8, DRC8, DRG1,
DROSHA, DSTYK, DTWD1, DTWD2, DUS4L, DUSP7, DVL1, DVL3, DYNC1H1, DYNC2LI1, DYRK1A, DYRK2, E2F3, E2F8, E4F1, EAF2, EAPP, EDC3, EDC4, EDRF1, EEA1, EEIG2, EFCAB11, EFNB2, EGFL8,
EGLN2, EHBP1L1, EHMT1, EID2B, EIF2AK2, EIF2AK3, EIF2AK4, EIF3A, EIF4A2, EIF4ENIF1, EIF4G1, EIF4G3, EIF5, EIF5B, ELAC1, ELF1, ELF2, ELK4, ELL, ELOA, EML4, EML5, EMSY, ENDOV, ENTR1,
EP300, EP400, EPB41, EPC1, EPC2, EPG5, EPM2AIP1, EPO, EPS8L1, ERBIN, ERCC2, ERCC3, ERCC4, ERCC5, ERCC6, ERCC6L2, ERCC8, ERICH1, ERN1, ESCO1, ESF1, ESRRA, EVI5, EWSR1, EXD1,
EXOC2, EXOSC10, EXOSC7, EXOSC8, EYA3, EZR, FAIM, FAM114A1, FAM114A2, FAM120A, FAM133B, FAM13B, FAM161A, FAM185A, FAM187B, FAM193A, FAM193B, FAM199X, FAM221A, FAM53A, FAM76A, FAM76B, FAM8A1, FANCA, FANCC,
FANCM, FARP1, FARP2, FASTKD1, FBF1, FBRS, FBRSL1, FBXL12, FBXL18, FBXL19, FBXL2, FBXL20, FBXL22, FBXL3, FBXL5, FBXO11, FBXO28, FBXO34, FBXO38, FBXO42, FBXO45, FBXO8, FBXW5, FBXW7, FCHO2,
FCHSD1, FEM1A, FERMT2, FGD3, FGD5, FGFR1OP2, FHIP2A, FHIP2B, FIP1L1, FIRRE, FIZ1, FKBP15, FLCN, FMR1, FNBP1, FNBP4, FNDC3A, FNDC3B, FNIP1, FOXJ2, FOXJ3, FOXK1, FOXK2, FOXN3, FOXO4,
FRS2, FRY, FTX, FXR2, FYCO1, GAB1, GAB2, GAB3, GABPB1, GABPB2, GABRA3, GADD45G, GALNT11, GALNT18, GAN, GAPDHS, GATAD2A, GATAD2B, GCC2, GCFC2, GCNT7, GDPD3, GEMIN5, GGA1, GGA3,
GGN, GGNBP2, GID4, GIGYF1, GIGYF2, GIN1, GIT2, GK5, GLS, GLYR1, GMEB1, GMEB2, GNL2, GOLGA1, GOLGA2, GOLGA3, GOLGA4, GOLGA5, GOLGB1, GOLIM4, GON4L, GORAB, GPALPP1, GPANK1, GPATCH1,
GPATCH2, GPATCH2L, GPATCH3, GPATCH8, GPBP1L1, GPCPD1, GPKOW, GPLD1, GPN3, GPS2, GRAMD1A, GRAMD4, GRIN2D, GRIN3B, GRIP1, GRIPAP1, GRK3, GRK4, GRPEL2, GRSF1, GSK3B, GSR, GTF2A1, GTF2F1, GTF3C1,
GTPBP2, GTPBP6, GVINP1, GXYLT1, GZF1, HACE1, HARBI1, HARS2, HAUS6, HBP1, HBS1L, HCFC1, HCFC2, HDAC4, HDAC8, HDGFL2, HDLBP, HECA, HECTD1, HECW2, HELB, HELQ, HELZ, HEMK2, HERC1,
HERC2, HEXD, HIF1AN, HINFP, HIPK1, HIPK3, HIRA, HIVEP1, HJURP, HMBOX1, HMCES, HMG20A, HMGA2, HMGXB3, HMGXB4, HNRNPDL, HNRNPH1, HNRNPL, HNRNPLL, HNRNPUL1, HNRNPUL2, HOMEZ, HOOK3, HP1BP3, HSD3B2,
HSF2, HSPA4L, HTATSF1, HUWE1, HYCC1, HYCC2, HYLS1, ICA1, ICE1, ICMT, ID1, IFFO1, IFFO2, IFRD1, IFT172, IFT54, IFT57, IGHMBP2, IK, IKBKB, IL15RA, IL17RA, IL1RAP, IL27, IL6R,
IL6ST, ILKAP, INIP, INKA2, INMT, INO80, INO80D, INPP4A, INPP5B, INSR, INSYN2A, INTS6, INTS6L, IP6K1, IP6K2, IPMK, IQCB1, IQCE, IRAK1, IREB2, ITGA1, ITPKB, ITPKC, ITPRID2, ITSN2,
IWS1, JMJD1C, JMJD6, JMY, JRKL, KALRN, KANSL1, KANSL1L, KANSL3, KAT5, KAT6A, KAT6B, KATNA1, KBTBD2, KBTBD3, KCMF1, KCNAB1, KCNJ2, KCNQ1, KCNQ1OT1, KCTD2, KCTD3, KCTD6, KCTD9, KDM2A,
KDM3A, KDM3B, KDM4A, KDM4B, KDM4C, KDM5A, KDM6A, KDR, KHNYN, KHSRP, KIDINS220, KIF13A, KIF1A, KIF2A, KIF3B, KIF5B, KIFC3, KIN, KIRREL3, KIZ, KLC1, KLF10, KLF7, KLHDC10, KLHL11,
KLHL15, KLHL17, KLHL18, KLHL2, KLHL24, KLHL28, KLHL36, KLHL41, KLHL5, KMT2A, KMT2B, KMT2C, KMT2D, KMT2E, KMT5B, KMT5C, KREMEN1, KRI1, KRIT1, KSR1, KTN1, L3MBTL3, LAMA4, LAMA5, LARP1,
LARP1B, LARP4, LARP4B, LATS1, LCOR, LCORL, LDHD, LEMD2, LENG8, LENG9, LIMK2, LIMS2, LIN52, LIN54, LMBR1L, LMO7, LNPEP, LNX1, LPAR2, LRCH1, LRIF1, LRIG2, LRRC31, LRRC39, LRRC45,
LRRC47, LRRC51, LRRC8B, LRRFIP1, LRRFIP2, LRRK1, LRRK2, LSG1, LSM11, LSMEM1, LTBP4, LTBR, LTV1, LUC7L, LUC7L2, LUC7L3, LYSMD1, LYSMD4, LYST, LZTFL1, MACF1, MAFK, MAGI3, MAK16, MALAT1,
MAML1, MAML3, MAN2A1, MAP10, MAP2K5, MAP2K7, MAP3K11, MAP3K2, MAP3K20, MAP3K3, MAP3K4, MAP3K5, MAP3K7, MAP4K4, MAP4K5, MAP7, MAP7D1, MAPK7, MAPK8, MAPK8IP3, MAPKAPK5, MAPKBP1, MARF1, MARK3, MASP2,
MAST3, MAT2B, MAU2, MBD1, MBD5, MBD6, MBLAC1, MCC, MCM3AP, MCM9, MCPH1, MCTP2, MDC1, MDM2, MDM4, MDN1, MEAF6, MECOM, MECP2, MED1, MED13, MED13L, MED15, MED24, MED26,
MED27, MED4, MED6, MED8, MEF2D, MEGF11, MEPCE, METAP1D, METTL25, METTL6, MFSD6L, MGA, MIA2, MIA3, MIB1, MICALL1, MIEF1, MIER1, MIER3, MIGA1, MINDY2, MIOS, MIR99AHG, MIX23, MKLN1,
MKRN1, MKS1, MLLT10, MLLT11, MLLT6, MLST8, MLXIP, MOB1B, MOB2, MOB3C, MOCS1, MOSMO, MPHOSPH10, MPHOSPH8, MPHOSPH9, MPP7, MPRIP, MRGBP, MRM1, MROH2A, MRPL22, MRS2, MRTFA, MSANTD2, MSH4,
MSL1, MSMP, MSTO1, MT-TY, MTA3, MTERF3, MTF2, MTFMT, MTHFR, MTMR10, MTMR2, MTMR3, MTOR, MTPAP, MUC1, MUC6, MYBBP1A, MYBPC3, MYCBP2, MYL6B, MYLIP, MYNN, MYO18A, MYO5A, MYO7B,
MYO9A, MYO9B, MYSM1, N4BP1, N4BP2L2, NAA15, NAA16, NAA25, NACC1, NAF1, NAIF1, NAP1L4, NBEAL1, NBR1, NCAPD3, NCBP3, NCKIPSD, NCOA1, NCOA2, NCOA3, NCOA6, NCOR1, NDE1, NDOR1, NDST2,
NDUFAF6, NEAT1, NEBL, NEDD1, NEK3, NELFA, NELFB, NELFCD, NEMF, NEMP1, NEURL4, NF2, NFAT5, NFATC1, NFATC2IP, NFATC3, NFIB, NFKBIL1, NFRKB, NFX1, NHERF1, NHLRC2, NIN, NIPBL, NISCH,
NKAIN2, NKD1, NKTR, NKX6-2, NLK, NMRK1, NNAT, NOCT, NOL10, NOM1, NOP14, NOTCH2, NPAT, NPHP3, NPRL3, NR1D2, NR2C2, NR3C1, NR6A1, NRBF2, NRDE2, NRXN1, NSD1, NSD2, NSG1,
NSMCE2, NSRP1, NSUN5, NSUN6, NTN1, NUB1, NUCLEOLIN, NUDT13, NUFIP2, NUMA1, NUMBL, NUP107, NUP153, NUP42, NUP50, NXF1, OARD1, OBI1, ODAD1, ODF2, OFD1, OGA, OGFOD2, OGT, OLFML2B,
OPA1, ORAI2, OSBP, OSBPL5, OSBPL7, OSBPL8, OSER1, OSMR, OTUD3, OTUD4, OTUD7B, PABPC1L, PABPN1, PACS2, PAF1, PAFAH1B1, PAK1IP1, PAM16, PAN3, PANK4, PARG, PARP2, PARP6, PATL1, PAXBP1,
PAXIP1, PBRM1, PBX1, PBX3, PCF11, PCGF2, PCIF1, PCM1, PCNP, PCNT, PCNX1, PCNX3, PCP2, PDCD11, PDE1B, PDE3A, PDE7A, PDF, PDHX, PDPK1, PDS5A, PDS5B, PDZD2, PDZD8, PEX1,
PEX26, PEX5, PFKFB2, PFKFB3, PGGT1B, PGS1, PHACTR1, PHACTR2, PHACTR4, PHAX, PHC3, PHF1, PHF12, PHF14, PHF2, PHF20, PHF20L1, PHF21A, PHF3, PHIP, PHKA1, PHKG2, PHLPP2, PHRF1, PHTF1,
PI4KB, PIAS2, PIAS3, PIAS4, PIBF1, PICALM, PIDD1, PIEZO2, PIGG, PIGV, PIK3C3, PIK3CA, PIK3IP1, PIK3R1, PIK3R5, PIK3R6, PIKFYVE, PINX1, PIP5K1B, PKD1, PKN1, PLAUR, PLCB1, PLCB3, PLCB4,
PLCD4, PLCL2, PLCXD1, PLEC, PLEKHG3, PLEKHM3, PLK4, PMEL, PMM1, PMM2, PMS1, PMS2, PNISR, PNN, PNPLA6, POC1B, POC5, POGZ, POLDIP3, POLK, POLR1HASP, POLR3A, POLR3F, POM121, POP4,
POU2F1, PPAN, PPARD, PPEF2, PPFIA1, PPIC, PPIG, PPIL4, PPM1A, PPM1B, PPM1D, PPM1E, PPM1F, PPM1H, PPP1R12C, PPP1R15B, PPP1R37, PPP1R9B, PPP2CB, PPP2R2D, PPP2R3A, PPP2R3C, PPP2R5E, PPP3CA, PPP4R1,
PPP4R2, PPP4R3A, PPP4R3B, PPP6R2, PPP6R3, PPRC1, PRDM10, PRDM15, PRDM2, PRDM4, PRDM9, PRG4, PRKAB1, PRKAB2, PRKAG1, PRKCZ, PRKRIP1, PROSER1, PROSER3, PROX2, PROZ, PRP4K, PRPF18, PRPF38B, PRPF39,
PRPF40A, PRR14, PRR14L, PRR3, PRR7, PRRC2B, PRRC2C, PRX, PSD, PSIP1, PSKH1, PSPC1, PSTPIP2, PTAR1, PTBP2, PTCH1, PTGER1, PTGES3L, PTPN11, PTPN9, PTPRB, PTPRF, PTPRG, PTPRM, PUF60,
PURG, PUS3, PWWP2A, PYM1, PYROXD1, QRICH1, QSER1, QTGAL, QTRT1, QTRT2, R3HCC1L, R3HDM1, R3HDM2, RAB11FIP2, RAB22A, RAB28, RAB2A, RAB33B, RAB44, RAB6A, RABEP1, RABEP2, RABGEF1, RABL6, RAD18,
RAD52, RAD54L2, RAET1E, RAI1, RALBP1, RALGAPA1, RALGAPA2, RALGAPB, RANBP10, RANBP2, RANBP3, RANBP9, RAPGEF1, RAPGEF6, RARA, RASA2, RASGEF1A, RASSF1, RB1CC1, RBAK, RBBP6, RBBP8, RBL2, RBM10, RBM15,
RBM17, RBM18, RBM25, RBM26, RBM27, RBM28, RBM33, RBM39, RBM41, RBM48, RBM5, RBM6, RBMS1, RBSN, RC3H1, RC3H2, RCOR1, RCOR3, RDX, REC114, RECQL, REST, REV1, REV3L, REXO1,
REXO4, RFC1, RFFL, RFWD3, RFX2, RFX3, RGCC, RGL2, RGP1, RHNO1, RHOT1, RHOV, RIC8B, RICTOR, RIF1, RIN3, RINT1, RIOK1, RIPK1, RLF, RLIM, RMND1, RMP64, RNASEH1, RNASEL,
RNF111, RNF123, RNF141, RNF166, RNF168, RNF169, RNF19A, RNF20, RNF214, RNF215, RNF216, RNF217, RNF220, RNF25, RNF40, RNF44, RNF6, RNPC3, ROCK1, ROCK2, RORB, RPAIN, RPGRIP1, RPP38, RPRD2,
RPS6KA5, RPS6KB1, RPS6KB2, RPTOR, RRBP1, RREB1, RRP1, RRP12, RRP1B, RSBN1L, RSF1, RSRC1, RSRC2, RSRP1, RTEL1, RTF1, RUFY2, RXRB, S100PBP, SACS, SAFB, SAFB2, SAG, SAMD15, SAP130,
SAP30BP, SAP30L, SART1, SART3, SAT1, SATB2, SBDS, SBNO1, SBNO2, SCAF1, SCAF11, SCAF4, SCAF8, SCAI, SCEL, SCLT1, SCNM1, SCRIB, SCUBE1, SCYL3, SDCCAG8, SDR39U1, SEC16A, SEC61A2, SEC63,
SECISBP2, SECISBP2L, SELENOO, SEMA3C, SEMA3G, SENP1, SENP5, SENP6, SEPSECS, SERAC1, SERPINC1, SERPINE3, SERTAD3, SESN2, SETD1A, SETD1B, SETD2, SETD4, SETD5, SETDB1, SETDB2, SF1, SF3B1, SF3B2, SFI1,
SFSWAP, SFT2D1, SFTPC, SFTPD, SFXN5, SH2B1, SH2B2, SH2D3C, SH2D4B, SH3BP5L, SH3GL1, SHB, SHE, SHLD2, SIAH1, SIK3, SIN3A, SIPA1L1, SIPA1L2, SIPA1L3, SIRT3, SLA, SLC18A2, SLC19A2, SLC1A1,
SLC25A16, SLC25A18, SLC25A28, SLC25A30, SLC25A32, SLC25A37, SLC26A10P, SLC29A2, SLC30A9, SLC34A2, SLC37A3, SLC38A9, SLC41A1, SLC4A1AP, SLC60A1, SLC8B1, SLC9A8, SLF2, SLFN12, SLK, SLMAP, SLTM, SLU7, SLX4, SLX4IP,
SLX9, SMAD2, SMAD5, SMARCA2, SMARCA4, SMARCE1, SMC1A, SMC3, SMC5, SMCR8, SMG1, SMG5, SMG6, SMG7, SMIM1, SMURF2, SMYD3, SNAPC3, SNAPC4, SNED1, SNHG12, SNHG15, SNHG17, SNHG5, SNIP1,
SNRK, SNRNP48, SNRNP70, SNTB2, SNX25, SNX29, SNX30, SOCS7, SON, SORBS1, SOS1, SOS2, SP1, SP4, SPACA6, SPAG1, SPAG9, SPATA6, SPECC1L, SPEN, SPHK2, SPI1, SPIC, SPMIP8, SPOPL,
SPPL3, SPRTN, SPSB3, SPTAN1, SPTBN1, SPTBN2, SRCAP, SREK1, SRFBP1, SRGAP2, SRP68, SRPK1, SRRD, SRRM2, SRSF11, SRSF4, SS18L1, SSB, SSH1, ST6GALNAC3, STAM, STARD9, STAT2, STAT3, STEAP4,
STK11, STK11IP, STK24, STK38, STRBP, STRIP2, STRN, STRN3, STRN4, STX17, STX18, STX3, STXBP3, STXBP5, SUCO, SUFU, SUGCT, SUGP2, SURF6, SUV39H2, SUZ12, SVIL, SWT1, SYK, SYMPK,
SYNE2, SYNE3, SZT2, TAB1, TAB3, TADA2B, TAF1, TAF15, TAF1A, TAF1C, TAF2, TAF3, TAF4, TAF5L, TAF8, TAGAP, TAOK1, TAOK2, TASOR, TASOR2, TASP1, TATDN2, TAX1BP1, TBC1D14, TBC1D15,
TBC1D23, TBCE, TBCEL, TBCK, TBK1, TBX2, TBX3, TCAIM, TCEA2, TCEANC, TCERG1, TCF12, TCF20, TCF3, TCHP, TDP2, TDRD7, TEC, TECPR2, TEK, TENT2, TENT4A, TENT4B, TEPSIN, TERF1,
TERF2, TET2, TET3, TEX10, TEX14, TEX2, TFAP4, TFDP2, TFIP11, TG, TGFBRAP1, THAP11, THAP3, THOC2, THRA, THRAP3, THUMPD2, TIAL1, TIMM44, TINAGL1, TIRAP, TJAP1, TJP1, TJP3, TLE3,
TLK1, TLK2, TMC3, TMC4, TMCC1, TMED8, TMEM100, TMEM131, TMEM132D, TMEM150B, TMEM156, TMEM161B, TMEM170B, TMEM216, TMEM255A, TMEM86B, TMEM87B, TMF1, TNKS, TNKS2, TNNT3, TNPO1, TNPO3, TNR, TNRC18,
TNRC6A, TNRC6B, TNRC6C, TNS2, TOE1, TOGARAM1, TOM1, TOM1L1, TOP2B, TOP3A, TOP3B, TOPBP1, TPR, TRAF2, TRAF3, TRAF6, TRAF7, TRAK1, TRAK2, TRAM2, TRAPPC10, TRAPPC6B, TRAPPC8, TRIM11, TRIM23,
TRIM24, TRIM25, TRIM26, TRIM3, TRIM33, TRIM39, TRIM41, TRIM56, TRIM62, TRIM65, TRIO, TRIOBP, TRIP11, TRIP12, TRIP6, TRIT1, TRMT13, TRPM7, TRRAP, TRUB2, TSC1, TSC22D1, TSC22D2, TSC22D3, TSHZ1,
TSPOAP1, TSPYL2, TTC14, TTC17, TTC19, TTC5, TTF1, TTI2, TTLL3, TTLL4, TUBGCP3, TUBGCP4, TUBGCP5, TUT1, TUT7, TXLNA, TXLNG, TYW3, U2SURP, UACA, UBE2H, UBE2O, UBE2Q1, UBE3A, UBE4B,
UBN1, UBN2, UBOX5, UBP1, UBR2, UBR3, UBR4, UBR5, UBTF, UBXN4, UCK1, UCKL1, UCKL1-AS1, UFL1, UIMC1, ULK1, UNC50, UNK, UNKL, UPF1, UPF2, UPF3A, UPF3B, UQCC5, URB1,
URI1, USF1, USF3, USO1, USP1, USP15, USP16, USP19, USP24, USP25, USP27X, USP31, USP32, USP33, USP34, USP35, USP36, USP38, USP40, USP42, USP47, USP48, USP49, USP50, USP53,
USP54, USP6NL, USP7, USP8, USPL1, UTP14A, UTP18, UTP25, UTRN, UTY, UVSSA, VAMP2, VCPIP1, VEZF1, VIM, VMA22, VOPP1, VPS13A, VPS13B, VPS13D, VPS36, VPS37C, VPS4A, VPS54, VPS9D1,
VRK1, VTI1A, WAC, WAPL, WARS2, WASL, WBP1L, WBP4, WDFY2, WDFY3, WDR13, WDR17, WDR20, WDR31, WDR33, WDR4, WDR43, WDR45B, WDR47, WDR53, WDR70, WHAMM, WHR1, WIPF2, WIPI2,
WIZ, WNK1, WRAP53, WTAP, XAB2, XPC, XPNPEP3, XPO4, XRCC1, XRCC3, XRN1, XYLT1, YAP1, YEATS2, YJU2, YJU2B, YLPM1, YOD1, YPEL1, YPEL2, YPEL5, YTHDC1, ZBED4, ZBTB11, ZBTB17,
ZBTB2, ZBTB20, ZBTB21, ZBTB24, ZBTB25, ZBTB33, ZBTB34, ZBTB37, ZBTB38, ZBTB39, ZBTB40, ZBTB41, ZBTB42, ZBTB43, ZBTB44, ZBTB45, ZBTB48, ZBTB49, ZBTB5, ZBTB7A, ZBTB7B, ZC3H10, ZC3H13, ZC3H14, ZC3H15,
ZC3H3, ZC3H4, ZC3H6, ZC3H7B, ZCCHC2, ZCCHC4, ZCCHC7, ZCCHC8, ZCRB1, ZDHHC17, ZEB1, ZER1, ZFAND3, ZFAND4, ZFAT, ZFC3H1, ZFHX3, ZFP1, ZFP3, ZFP36L2, ZFP62, ZFP64, ZFP69, ZFP91, ZFR,
ZFTRAF1, ZFX, ZFYVE16, ZFYVE27, ZKSCAN1, ZKSCAN3, ZMIZ1, ZMIZ2, ZMYM1, ZMYM2, ZMYM4, ZMYM5, ZMYM6, ZMYND11, ZNF106, ZNF148, ZNF18, ZNF292, ZNF319, ZNF394, ZNF431, ZNF445, ZNF568, ZNG1A, ZNRF1,
ZRANB1, ZRSR2, ZRSR2P1, ZSCAN25, ZSCAN26, ZSCAN29, ZSWIM7, ZSWIM8, ZUP1, ZWINT, ZYG11B, ZZEF1, ZZZ3
